Organism: Mus musculus (genes given as human orthologs)
Source: Harmonizome dataset Allen Brain Atlas Adult Mouse Brain Tissue Gene Expression Profiles
Set type: tissue
Association: gene-tissue associations by differential expression of gene across tissues
Measurement: gene expression by in situ hybridization

High expression (702):
TNFRSF13C, ZBTB33, TFAP2E, TMEM86A, TXNDC2, ZNF655, IFI44L, OR2T8, TOX4, TRPM5, ANKRD1, FAM221B, PPP1R3A, TRIM55, TLX2, TOPORS, RIPK1, RXFP3, PIERCE2, EEF2KMT, GALR1, MAGOHB, FBXL18, GPR22, FOXM1,
DOCK6, PEX7, ITGB3, DCP1B, RAB27B, METTL1, PDZRN4, ITGB6, SYCE3, USPL1, CFAP276, CATSPERG, PCDH17, PCDH8, NPBWR1, NT5C1B, WNT16, SLC22A24, CYP17A1, ESR1, TLR8, C4orf33, CDK5RAP3, PLA2G4F, NAT8,
COLEC11, ADAMTS18, PHC3, CEP68, SNX31, CPT1B, PROM1, CRIM1, AAMP, PCDH18, C17orf58, OTOR, TMED1, XRRA1, CTC1, CEACAM20, XPC, DOCK2, TLR9, MCM4, ARMC2, NASP, TEX22, BRD1, RALB,
PDS5B, KLHL21, HOXA10, DICER1, NDFIP1, NAA16, NRXN1, NKAPD1, IFT74, XDH, FREY1, EIF4EBP1, LRRC25, NOPCHAP1, SLIRP, LMOD3, STOX1, SLC44A2, OR51A7, IBA57, GRID1, RIPPLY2, TAC3, SPINDOC, OR4K5,
MAP1S, FOXF1, TFR2, YDJC, ASB7, MRM2, CNPY4, ALDH1B1, OR5A1, TMPRSS15, B3GNT1, MESD, GALNT5, CIRBP, IL36A, COP1, NAGS, MORN1, TMEM215, FAIM, KCNK4, EMC8, AP1S3, SORCS1, GART,
MARVELD2, ARX, DPY19L2, FSTL5, GALC, TSKU, URI1, SHE, CYP4A22, FGFRL1, UGT3A1, ANKRD9, TAF1A, SMARCAD1, CCT6B, MFSD2A, LRRC10, PALS2, ZFR, SLC16A7, KLHL25, TYW1, BOC, ARID3A, ANKRD27,
HK3, TNFAIP3, ADAD2, NR2C1, BCAP29, CUTC, ZNF726, LILRB4, SHC2, ZBTB34, THAP7, CRELD1, GRIK1, XPO6, GAN, ANKRD65, NLRC5, NENF, TRPM6, ZFP30, IBSP, USP34, PUS7, STX11, ARMC12,
MRM3, PPM1M, ZMYM5, LGALS12, ESR2, NAT10, NEUROG3, NUP205, HMGCLL1, GALNT2, GDPD2, GPR62, GOLGA4, CMTR1, PRF1, MYG1, CPA5, CLDND2, LGSN, P2RY2, RNASE6, CSE1L, ADCK5, ATXN7L3B, MAN2B2,
MYO1A, GPALPP1, FAM53A, SLC28A1, MCEMP1, TCF21, SEC61A2, AP4M1, EXOC7, PHF13, PNOC, MYL2, IRAK1BP1, LIMK1, WDR12, ZNF25, L3MBTL1, RYBP, RNF186, EEF1B2, OR4M1, ULK3, MED28, ZNF846, SETD1A,
RBM12, COL2A1, CDK5RAP1, GGA2, CD79B, MRPL36, KLHL29, MIXL1, ERBB4, TEX56P, IQCE, SCML4, SPN, SLC30A1, CTH, PHF5A, CPSF4, SLA2, EXOSC5, SPOUT1, TRH, SSH1, TNFRSF10A, GREB1, HIP1R,
RNPEP, ANKRD45, GEMIN5, ARL5B, N4BP1, CHD1L, TREX1, SERINC4, SLC28A3, SYT6, SPMIP10, LHFPL4, ITIH1, CES3, ADAM21, LDOC1, NT5C, TBC1D10C, CDR2L, COL6A6, PMCH, UCN3, GPR139, GPR132, MBD3L1,
IL36R, SYPL2, ADAM28, MTIF3, PEX3, RHBDD2, INPP5D, BLOC1S6, RFC5, RPS23, RBBP9, GRAMD1A, TDRD6, PLEKHA3, UBL5, FABP4, IFNA4, CCDC182, PTBP1, CDX1, OIT3, TNFSF18, C22orf23, VCL, NRSN2,
TP73, CYP1A1, CYB561D1, PRMT1, CIB2, CALCR, XPO1, TCF3, PGR, MSLN, WDCP, PCTP, CATSPER3, TENT5A, SNAPC2, FMO5, SMC6, SEPHS2, PAFAH1B2, EPO, RTL3, HDGFL3, SNCAIP, GNPDA2, SLC12A1,
OPRK1, HEATR1, CTSW, RWDD2A, WTIP, SDHAF2, C1QTNF7, SIGIRR, KISS1R, KIF2C, GABRG1, BAIAP2L2, ZBTB14, PCCA, OTOF, PCDH11X, SYTL4, CD300LG, TRO, AGR2, MKNK1, PYROXD2, ZHX3, MBD6, TXNDC11,
TTC38, HOXD4, SLC1A4, RPS21, ZC3H12D, UPF3A, CAPN6, GOLGA7, MST1, HYPK, MAPKAPK5, RNASE13, DBR1, PUS3, STRIP1, ARVCF, TP53INP1, IMPG1, OR6F1, MTTP, SYDE2, RPS15, TMEM229A, NIPAL3, ZSCAN20,
ISYNA1, TUBAL3, PEX12, FAM209B, SRSF1, PGLS, SPINK5, EXOSC7, PNMA3, PLA2G3, TRIM66, PNMA2, C2CD4A, OR1I1, SDR16C5, ARHGAP27, EID3, MAP6D1, ATXN10, BRWD1, PUDP, SELP, ORMDL1, MMRN1, EBF2,
ALDOC, GTF2H3, OR4C45, FGF14, SPRTN, RPP40, ZBTB5, PFDN4, CD99L2, ZNF689, MB, NUDT16, BRCA2, PGRMC1, GPR55, MEMO1, NLRP3, NXPE4, APOBEC4, FGD6, ZMYND15, SLC35F4, POU2F2, FEZF1, MYL1,
HSD11B1, REV3L, CLEC1A, SFXN1, RPN2, RINL, MAP3K8, FBXO10, SLC15A4, MAP3K1, RYR3, RUNDC3B, CRYZL1, HAL, SLC25A29, RNASE10, TAOK3, CRH, ENO4, PACC1, OR8I2, EPM2AIP1, NPC1L1, HPN, DNAAF6,
RRS1, PGPEP1L, NCAM1, VCPKMT, COL4A4, TMEM258, EED, TWNK, TBC1D16, MPL, SHOC2, ZNF205, MARCHF7, TEX47, KRT6B, ZFYVE27, SCN10A, IL27RA, CRELD2, RAD54B, SLC5A8, SART1, CACNA1B, ARHGEF16, CCT6A,
ZBTB21, SLC40A1, REG4, PNMA8B, PRPF38A, PNCK, ZBTB7C, VAX1, POLD1, PIGY, TYR, TEAD4, BBOX1, POLR3B, NT5DC1, FBXO17, VSIG2, RPAP1, SPMIP5, AHCY, GAD2, CEBPA, TMPRSS7, EBNA1BP2, CDH23,
GUCD1, ADH5, SLC38A5, ASPM, HSPA13, RGS9BP, MRNIP, VWC2, CYB5D1, SEMA3C, EFNA5, NT5E, HOGA1, CDK18, OXT, AR, USP29, MTIF2, FZD5, GPC3, SETD5, OSBPL1A, RING1, ALOX15, CFAP161,
GGA1, FLT3LG, DEDD, ZFHX4, PRSS50, CRHR2, CDKN2C, TBC1D13, TRIQK, DYTN, MORC3, SCN7A, KTI12, PDGFRA, AIDA, KAZN, CCL4, PLCD3, ANKRD2, MRGPRX4, EIF3M, MOSPD2, CEP170, GALNS, FAM32A,
CADPS2, CFI, MCFD2, CD209, MYCL, DNAH1, GPR50, VPS13C, CNTROB, COQ8B, PCED1B, BRME1, BEX4, TMEM183A, BORCS5, SOX4, TSGA13, PCDHB12, ALG8, GOSR1, IRF8, P2RX1, CLCF1, VPS33B, PIK3C2G,
USP50, ITGAD, NMRK1, LTO1, AQP8, CCNYL1, PRP4K, COL25A1, ESYT3, VAT1, CXCL17, SSTR1, RPS26, NLRP6, KCNK5, DOCK7, ECEL1, LENG9, MAFK, FBXL20, NGB, TP53BP1, ITGA10, ST7, ADCY6,
RBM14, FAM120C, VPS53, GFRA1, PAPLN, SPEF2, RIPK3, TRIP13, BLOC1S4, COQ7, ZNF616, DAXX, HNF4G, NFKB1, ARHGAP4, AVP, GLT6D1, PIK3IP1, MPZL1, FAM228A, ZAP70, BSDC1, ADAM30, KEL, CCSER1,
ALX1, ZNF512B, TCERG1L, GTF3C6, PNMA5, KIAA0930, ZNF483, CCL17, COL4A2, TRPC5, PPP1R3G, GPR17, ENTPD2, ASIC3, GLG1, PTER, FAM110A, PSMG1, CADM1, DOCK10, SEMA4D, SEMA4F, TPGS2, USP11, ALPK3,
BMAL2, CDC7, UNC5D, CDH4, ADGRG2, SLC26A5, PNRC2, FANCD2OS, MID2, TBL3, THAP4, CHUK, HNRNPD, LRRC45, HSD17B6, SPEM2, GPR101, AKAP8L, ABCD3, CABYR, ALDH18A1, RAB24, LIN28B, ITGAM, UGT1A4,
CPB2, HSPA2, TMEM179, RESP18, RAB31, GNAI2, RGS17, ZNF112, SCP2D1, CAAP1, RAB9B, ATP6V0B, CD36, SLC26A3, PPAN, NNAT, FXYD6, SPATA9, PIWIL2, CSF1, TNFSF14, DOK3, TOP3A, GABRQ, S100A8,
DEPDC7, TOGARAM2

Low expression (550):
PARP10, PRR29, KIAA0825, PRCP, PODN, PSD4, CD2, IQCK, SUCNR1, MAGEB18, IL5RA, TUBD1, NOP10, CLPB, OTC, TNS4, B3GALT4, ABCD2, TMEM232, FBXO16, UTP14A, SLC4A5, BLZF1, PHPT1, SERF2,
OVOS2P, PRSS38, OCSTAMP, SKA1, ZCWPW1, COQ9, NFATC4, RHOH, NLRP2, ENDOV, ZNF8, OR4E2, JAG1, OSR1, GPCPD1, USF3, ATP2C1, YEATS4, LIM2, UBE2D1, PNPLA5, DNAH14, CCDC13, RAP1B, PHF24,
MANEA, NOTUM, ADGRA2, SOCS4, PPP4R3B, CCR9, PAQR3, GRAMD2A, IPO11, ALG1, LSMEM1, GOLT1A, FBXL15, MOCOS, UBXN1, CCNG2, CCDC126, DNA2, PACSIN3, ATP6V0D2, ZSCAN30, NAALADL2, FSIP1, REEP4, LRRIQ3,
NOTCH2, ADORA1, YTHDF1, BZW2, ZNF317, MYOG, EHMT2, PTCD3, GAB3, SELENOI, SLC25A37, C3, OXLD1, CCNO, RUSC2, NFIC, TRIM60, TMEM69, MAN2A1, COPS9, PACRG, PCDHGA7, LOC101928761, PIH1D1, NUP133,
CLEC4F, MANBA, HAUS3, ZNF326, P3H2, ZKSCAN3, RAB11A, SLC25A46, TSEN54, RPA2, SYVN1, NRN1L, ARL6IP6, HYKK, MZB1, ADGRF2P, PCDHGB1, DDX20, SPICE1, CWF19L2, ATP8B1, PPM1B, ENO1, SEPTIN5, USP44,
FAAP24, ZNF608, GINS4, TIMM21, PPP1R13B, GFRAL, MAPK13, NUP54, USP51, NOX1, EPHX4, ASGR1, HMGCL, ANTXR1, NUAK2, MDFIC, PABPC4L, SLURP1, SHOX2, LAMTOR3, MSANTD1, CPS1, GPX6, DHPS, TRIM45,
BARX1, PDE6A, OR11A1, GZMK, MBD1, LOC102723903, SERPING1, TEDC2, PCDHGB7, ERF, MPPED2, CLIC3, EDARADD, SCNN1B, DIABLO, KDM4C, DMRTC2, SLAMF6, THG1L, GFOD1, NFIB, TMPRSS5, RGS6, TRAF1, HELQ,
CDT1, TCF23, MREG, ARMC3, SHPK, ECM2, PIGG, MYBPHL, RIMS4, ZFAND2B, IKZF5, LPAR3, NOTCH1, ACTN4, LRRTM3, SSU72, VPS13A, PRDX4, PATJ, SLC38A9, PRKAG1, GNA13, TMEM139, CDC42BPB, PPARGC1B,
ZNF438, BACH2, SCN8A, TOMM22, OR2C1, RAB3IP, TICAM2, PTRH1, SIAH2, YAE1, SSTR3, PGS1, MBD2, ZBTB10, RNF182, HDAC4, C4orf50, TADA1, PPARG, TNFRSF25, RPS6KA3, GTPBP3, MEPE, TANC1, MCTS1,
RBL2, CCDC186, SIAH3, ADAT2, KLHL31, CAPN1, MED20, MLXIP, AZIN2, PRRG4, OTOP1, BAP1, C6orf120, TPCN1, NOL10, INTS6L, HEMK1, NRAS, FOXK2, HSPBAP1, STK39, TKTL2, SLC25A20, C17orf67, GTF2E1,
F7, RBMX, OSM, TMEM225, TIRAP, ZSWIM8, SUDS3, TMEM116, ABCB8, H2BC7, GXYLT2, MRPS2, PTPN4, ZC3H8, SLC22A16, FAAH, PBX2, RLIG1, GDF9, TTBK1, MAP3K13, ZNF367, PAIP1, ZNF180, BDKRB1,
PCDHA2, VEGFD, KCNJ3, RECQL4, COX11, TMEM87A, RAB43, NCF1, DOCK3, CD177, LRRC57, HARBI1, EXOC3L1, RPGRIP1, RWDD1, MBNL3, OTOP2, SUN2, PRMT2IP, GALNT9, LMF1, UBE2G1, BICD2, TNFRSF21, SIX6,
COX10, DARS1, PLCXD3, LGI4, CCNG1, ERCC6L, TKFC, COL14A1, TAF1B, SSTR5, EDEM3, RNASEH1, RIGI, INSR, SKI, MAK16, RAG2, ZNF175, CEP43, ARHGEF28, OAZ3, ZBTB17, AVPR2, PFKFB2, RCC2,
GNPTAB, ADAMTSL4, SPATA20, GRK1, ATP6V1G3, ACADVL, SCRN3, CRYBG3, TRIM6, EPN3, SLC35E2B, ACBD5, INTU, DHDH, HEPH, ASCC1, MEDAG, LAMC2, AKT1S1, WDR44, GNB5, PIPOX, TRIM16, ARHGEF37, ACTC1,
LTB, PFKFB1, AFF1, PRADC1, SLC30A3, MDK, ABRAXAS1, STRIP2, SCEL, TAS1R2, NAPSA, POLH, IFNGR2, C2orf76, TEX55, ERCC6L2, SLC5A6, ACKR4, TRIM37, AOAH, SGMS2, CIITA, MIP, ZNF282, ASAP1,
C11orf87, OR51T1, WDFY2, LDLRAD4, FBXO46, CARD19, GNAL, SKIC2, HIF1AN, GATA6, PKN3, TRMT9B, ARHGEF5, HAS3, BIRC7, MCM2, LOC100652824, TSPAN9, ZBBX, TIGAR, PPP3CC, RBPJ, SLCO4A1, BCL2A1, NPAS3,
SLC37A4, VPS26C, ZNF770, OR5I1, ZRANB3, DHRS7, LRCH4, SCRT2, PCCB, NANOG, CFAP96, MTUS1, GLT1D1, PEX6, ACOX2, RAB5C, HOXC4, WRAP53, PLA2G4B, APBB1, TESC, STARD13, LRRC34, MKNK2, SV2B,
MELTF, CA5B, VTI1A, JMJD4, EML4, TDRD9, VCPIP1, KCNK6, TMEM44, UTP25, KYAT3, BSN, MRC2, PRDX6, PTGIS, AGTPBP1, MTPAP, GAB2, AHNAK2, ZNF559-ZNF177, SYNRG, CLEC5A, ITM2B, SCFD1, CNN3,
SERPINB9, ANGPTL4, CYSLTR1, RNF181, MAPK10, EFCAB14, NUFIP2, GDF7, NUP155, MRPL13, CRIPT, VWDE, ARHGAP15, FMR1, ZMAT3, MARK1, UNC119B, TELO2, ELP4, EIF3J, KAZALD1, HERPUD2, SERPIND1, NOD2, TREML1,
NETO2, WDR83, BRPF1, LRIG2, PIWIL4, PCGF3, PIP5K1C, TCF12, CXCR5, CACNB4, XPO4, SULT6B1, FSTL3, MLLT10, GRSF1, KDM7A, PBK, FBXW5, TNMD, ADCY1, FMO4, KCNE2, URB1, ATG12, FAM171A2,
C18orf54, NOCT, CHERP, LIN28A, TIPRL, LDLRAD3, ZBTB35, FBXO43, PCDHB16, ZNF672, WWP1, TNNI2, BTBD9, GPAT2, TSPAN5, DUSP5, UFM1, NRIP3, PRAM1, SH2D1B, BTBD2, SLC10A6, PHF21A, GSPT1, PPFIA2,
PDZK1, KIF1C, CFAP221, APOBR, GPR87, AOC2, TMEM107, CD164L2, ARAP1, PKIB, PDGFB, TRDN, DNAI1, DTWD1, MOB3A, SLU7, CCDC60, SKIC8, SMAD3, HSPB1, C5orf52, ODAD1, P2RX4, CSRP3, SNX11

Set: striohypothalamic nucleus
